Gene set: Conduct disorder (interaction)
Species: Homo sapiens
Database: Harmonizome dataset GWAS Catalog SNP-Phenotype Associations
Description: disease cluster belonging to disease group psych (Genetic Association Database)
Link: https://www.ebi.ac.uk/gwas/search?query=Conduct disorder (interaction)
Set type: phenotype
Association: gene-phenotype associations by manual GWAS curation
Measurement: genetic association by data aggregation from genome-wide association and other genetic association studies

Genes (7):
RBFOX1, MFHAS1, SLC6A1, LINC00856, RIT1, PPM1K, ZBTB16
